negative regulation of mitophagy
Homo sapiens, Gene Ontology annotations

Any process that stops, prevents or reduces the frequency, rate or extent of mitophagy.

Identifier: GO:1901525
Synonyms: down regulation of macromitophagy; down-regulation of macromitophagy; downregulation of macromitophagy; negative regulation of macromitophagy
Parent terms: is a negative regulation of macroautophagy; is a regulation of mitophagy; is a negative regulation of autophagy of mitochondrion
Regulates: negatively regulates mitophagy
Child terms with annotated genes: negative regulation of type 2 mitophagy (2)
Aspect: biological process
Evidence codes: IC inferred by curator; IDA direct assay; IEA electronic annotation; IMP mutant phenotype; NAS non-traceable author statement

Genes annotated directly (7):
- FBXL4 (F-box and leucine rich repeat protein 4): involved in, IDA PMID:38992176
- PINK1 (PTEN induced kinase 1): involved in, IMP PMID:19279012
- PPTC7 (protein phosphatase targeting COQ7): involved in, IDA PMID:38992176
- RBX1 (ring-box 1): involved in, IC PMID:17636018
- TSC2 (TSC complex subunit 2): involved in, NAS PMID:26735435
- TSPO (translocator protein): involved in, IEA
- USP30 (ubiquitin specific peptidase 30): involved in, IMP PMID:24896179; IDA PMID:25621951; IEA

Further genes annotated to more specific terms (2):
- VPS13C (vacuolar protein sorting 13 homolog C)
- HTRA2 (HtrA serine peptidase 2)
